Organism: Xenopus tropicalis
Source: Alliance of Genome Resources disease annotations
Evidence codes: IEA electronic annotation

Associated genes (1):
- rab3gap1 (RAB3 GTPase activating protein catalytic subunit 1): implicated via orthology, IEA based on RAB3GAP1 (Hsa)

Disease: Warburg micro syndrome 1
A Warburg micro syndrome characterized by microcephaly, microphthalmia, microcornea, congenital cataracts, optic atrophy, cortical dysplasia, in particular corpus callosum hypoplasia, severely impaired intellectual development, spastic diplegia, and hypogonadism that has material basis in autosomal recessive inheritance of homozygous or compound heterozygous mutation in the RAB3GAP1 gene on chromosome 2q21.
Identifier: DOID:0110716
Synonyms: Micro Syndrome 1; WARBM1
Parent terms: is a Warburg micro syndrome
